Organism: Rattus norvegicus
Source: Gene Ontology annotations
Aspect: cellular component
Evidence codes: IEA electronic annotation; ISO sequence orthology

Genes annotated directly (1):
- Tbx22 (T-box transcription factor 22): part of, IEA

Genes annotated directly: part of, IEA; ISO (7):
- Bin1 (bridging integrator 1)
- E2f6 (E2F transcription factor 6)
- Tbx15 (T-box transcription factor 15)
- Tbx18 (T-box transcription factor 18)
- Foxo3 (forkhead box O3)
- Ddx20 (DEAD-box helicase 20)
- Etv3 (ETS variant transcription factor 3)

Genes annotated directly: part of, ISO (7):
Hdac2, Hdac5, Lin54, Max, Mga, Myc, Tfdp1

Further genes annotated to more specific terms (8):
Mxd1, Ctnnbip1, Ctnnb1, Lin52, Mxi1, Dr1, Drap1, Mnt

GO term: RNA polymerase II transcription repressor complex
A protein complex, located in the nucleus, that possesses activity that prevents or downregulates transcription from a RNA polymerase II promoter.
Identifier: GO:0090571
Parent terms: is a transcription repressor complex; is a nuclear protein-containing complex
Child terms with annotated genes: negative cofactor 2 complex (2); DRM complex (1); Mad-Max complex (4); beta-catenin-ICAT complex (2)
